Organism: Homo sapiens
Source: miEAA, NPInter mature

microRNAs (10):
hsa-miR-134-5p, hsa-miR-149-3p, hsa-miR-3118, hsa-miR-3135a, hsa-miR-486-3p, hsa-miR-599, hsa-miR-612, hsa-miR-645, hsa-miR-758-3p, hsa-miR-943

microRNA set: CLSTN2
